GO term: dihydroorotate dehydrogenase (quinone) activity
Species: Schizosaccharomyces pombe
Database: Gene Ontology annotations
Description: (S)-dihydroorotate + a quinone = orotate + a quinol.
Identifier: GO:0106430
Parent terms: is a dihydroorotate dehydrogenase activity; is a oxidoreductase activity, acting on the CH-CH group of donors, quinone or related compound as acceptor
Aspect: molecular function
Evidence codes: IEA electronic annotation

Genes annotated directly (1):
- ura3 (dihydroorotate dehydrogenase): enables, IEA
